NAM binding targets
Arabidopsis thaliana, Plant Cistrome DAP-seq (O'Malley et al. 2016)

Family: NAC
Product: NAC (No Apical Meristem) domain transcriptional regulator superfamily protein
GEO sample: GSM1925587
Assay: DAP-seq on native, methylated leaf genomic DNA
Peaks: 4929
Target rule: peak summit from 1,000 bp upstream to 200 bp downstream of the gene start

Genes with a peak near their start (2066):
3BETAHSD/D1, A/N-InvB, A/N-InvC, AACT1, AAE17, AAE5, AAE7, AAO3, ABA2, ABA3, ABC4, ABCA6, ABCA8, ABCB17, ABCB2, ABCB3, ABCB4, ABCC2, ABCC4, ABCF1, ABCF5, ABCG1, ABCG17, ABCG30, ABCG31,
ABCG35, ABCG40, ABCI16, ABCI20, ACA.l, ACHT2, ADC2, ADK1, AFB4, AFP1, AGAL1, AGC1.5, AGL104, AGL41, AGL51, AGL67, AGL75, AGL83, AGL91, AGP3, AGY1, AHBP-1B, AIG1, AIG2L, AIRP2,
AKR4C8, AL2, ALD1, ALDH10A9, ALDH2C4, ALDH3F1, ALDH3I1, ALDH7B4, ALPHA-VPE, AMR1, AMY1, AN3, ANAC087, ANNAT4, ANNAT8, AO4, AOX1B, AP4.3A, APC1, APC11, APG10, APK2A, APO1, APP1, APX3,
ARA7, ARF17, ARI10, ARI5, ARO3, ARO4, ARP1, ASA1, ASD1, ASD2, ASG3, ASHH3, ASML2, ASP3, AT1G01453, AT1G02260, AT1G02810, AT1G03670, AT1G03960, AT1G04360, AT1G04960, AT1G04970, AT1G05280, AT1G05330, AT1G05340,
AT1G05990, AT1G06900, AT1G06923, AT1G06930, AT1G07040, AT1G07120, AT1G07210, AT1G08125, AT1G08610, AT1G09150, AT1G09176, AT1G09230, AT1G09290, AT1G09390, AT1G09400, AT1G09410, AT1G09575, AT1G10340, AT1G10440, AT1G10740, AT1G11170, AT1G11655, AT1G11850, AT1G11860, AT1G12050,
AT1G12064, AT1G12663, AT1G12960, AT1G13310, AT1G13510, AT1G13608, AT1G13970, AT1G14130, AT1G14340, AT1G14460, AT1G14470, AT1G14490, AT1G14500, AT1G14549, AT1G14550, AT1G14730, AT1G14990, AT1G15002, AT1G15010, AT1G15450, AT1G15620, AT1G15670, AT1G15850, AT1G15900, AT1G15940,
AT1G15970, AT1G16025, AT1G16100, AT1G16510, AT1G16560, AT1G16770, AT1G19010, AT1G19200, AT1G19230, AT1G19310, AT1G19320, AT1G19330, AT1G19340, AT1G19660, AT1G20120, AT1G20310, AT1G20410, AT1G20430, AT1G20460, AT1G20520, AT1G20967, AT1G21000, AT1G21140, AT1G21350, AT1G21400,
AT1G21520, AT1G21580, AT1G21975, AT1G22040, AT1G22067, AT1G22190, AT1G22440, AT1G22610, AT1G22660, AT1G22870, AT1G22960, AT1G23040, AT1G23070, AT1G23149, AT1G23150, AT1G23200, AT1G23201, AT1G23340, AT1G23465, AT1G23560, AT1G23910, AT1G24200, AT1G25530, AT1G26100, AT1G26250,
AT1G26400, AT1G26650, AT1G26761, AT1G26798, AT1G26921, AT1G27050, AT1G27300, AT1G27461, AT1G27670, AT1G27700, AT1G27921, AT1G28040, AT1G28281, AT1G28304, AT1G28660, AT1G28695, AT1G28700, AT1G29020, AT1G29110, AT1G29640, AT1G29760, AT1G29820, AT1G29960, AT1G30540, AT1G30700,
AT1G30750, AT1G30910, AT1G30925, AT1G31080, AT1G31090, AT1G31130, AT1G31390, AT1G31550, AT1G31780, AT1G31790, AT1G31950, AT1G32140, AT1G32415, AT1G32583, AT1G33020, AT1G33670, AT1G33710, AT1G33811, AT1G34060, AT1G34160, AT1G34470, AT1G34520, AT1G34575, AT1G35180, AT1G35181,
AT1G35490, AT1G35630, AT1G36925, AT1G42980, AT1G43005, AT1G43910, AT1G46554, AT1G46840, AT1G47280, AT1G47610, AT1G47800, AT1G48070, AT1G48080, AT1G48230, AT1G49000, AT1G49032, AT1G49680, AT1G49740, AT1G49975, AT1G50020, AT1G50450, AT1G50590, AT1G50603, AT1G50870, AT1G51000,
AT1G51030, AT1G51035, AT1G51355, AT1G51402, AT1G51860, AT1G52550, AT1G52560, AT1G52650, AT1G52695, AT1G52780, AT1G52810, AT1G52820, AT1G52990, AT1G53163, AT1G53560, AT1G54095, AT1G54110, AT1G54290, AT1G54300, AT1G55045, AT1G55207, AT1G55210, AT1G55240, AT1G55280, AT1G55360,
AT1G55690, AT1G55805, AT1G56380, AT1G56690, AT1G57860, AT1G58037, AT1G58050, AT1G58055, AT1G58150, AT1G60160, AT1G60370, AT1G60505, AT1G61160, AT1G61400, AT1G61420, AT1G61440, AT1G61450, AT1G61470, AT1G61688, AT1G61880, AT1G61960, AT1G62070, AT1G62240, AT1G62410, AT1G62530,
AT1G62690, AT1G63010, AT1G63350, AT1G63950, AT1G64107, AT1G64260, AT1G64800, AT1G64830, AT1G64840, AT1G65000, AT1G65130, AT1G65140, AT1G65550, AT1G65720, AT1G65780, AT1G65830, AT1G66130, AT1G66190, AT1G66430, AT1G66553, AT1G66820, AT1G66900, AT1G67238, AT1G67530, AT1G67600,
AT1G67700, AT1G67855, AT1G67860, AT1G67910, AT1G67920, AT1G68240, AT1G68470, AT1G68620, AT1G68820, AT1G68920, AT1G69470, AT1G69480, AT1G70030, AT1G70380, AT1G70970, AT1G71070, AT1G71150, AT1G71170, AT1G71240, AT1G71470, AT1G71480, AT1G72060, AT1G72290, AT1G72410, AT1G72510,
AT1G72580, AT1G72590, AT1G72790, AT1G72800, AT1G73600, AT1G73875, AT1G73980, AT1G74360, AT1G74490, AT1G75090, AT1G75800, AT1G76010, AT1G76020, AT1G76250, AT1G76360, AT1G77145, AT1G77160, AT1G77220, AT1G77420, AT1G77730, AT1G77750, AT1G77770, AT1G77910, AT1G78060, AT1G78520,
AT1G78760, AT1G78820, AT1G78850, AT1G79470, AT1G80130, AT1G80150, AT1G80230, AT1G80245, AT1G80250, AT1G80500, AT1G80580, AT1G80720, AT2G01023, AT2G01990, AT2G02410, AT2G02570, AT2G03250, AT2G03350, AT2G03380, AT2G03410, AT2G03740, AT2G03850, AT2G04050, AT2G04520, AT2G07687,
AT2G08986, AT2G12475, AT2G14288, AT2G14290, AT2G15270, AT2G15830, AT2G15910, AT2G16210, AT2G16460, AT2G16530, AT2G16592, AT2G16710, AT2G16880, AT2G16881, AT2G16990, AT2G18193, AT2G18330, AT2G18420, AT2G18590, AT2G18721, AT2G18860, AT2G18980, AT2G19410, AT2G19920, AT2G20030,
AT2G20805, AT2G20970, AT2G21230, AT2G21440, AT2G22155, AT2G22180, AT2G22270, AT2G22420, AT2G22426, AT2G22807, AT2G22942, AT2G23148, AT2G23450, AT2G23790, AT2G23910, AT2G24255, AT2G24550, AT2G24690, AT2G24692, AT2G25450, AT2G25737, AT2G25780, AT2G26800, AT2G27389, AT2G27630,
AT2G27720, AT2G27950, AT2G28130, AT2G28480, AT2G28490, AT2G28620, AT2G28671, AT2G29320, AT2G29340, AT2G29370, AT2G29930, AT2G29970, AT2G30660, AT2G30830, AT2G31090, AT2G31210, AT2G31432, AT2G32050, AT2G32415, AT2G32520, AT2G33490, AT2G33890, AT2G34200, AT2G34320, AT2G35290,
AT2G35330, AT2G35605, AT2G35612, AT2G35730, AT2G35744, AT2G35747, AT2G35750, AT2G36200, AT2G36430, AT2G36930, AT2G37100, AT2G37150, AT2G37160, AT2G37370, AT2G37670, AT2G37870, AT2G38350, AT2G38370, AT2G38410, AT2G38420, AT2G38570, AT2G38800, AT2G39020, AT2G39320, AT2G39390,
AT2G39400, AT2G39420, AT2G39650, AT2G40205, AT2G40250, AT2G40450, AT2G40820, AT2G41170, AT2G41231, AT2G41380, AT2G41480, AT2G42180, AT2G42190, AT2G42290, AT2G42300, AT2G42370, AT2G42450, AT2G42490, AT2G42520, AT2G42910, AT2G42955, AT2G43018, AT2G43137, AT2G43138, AT2G43139,
AT2G43220, AT2G43340, AT2G43610, AT2G43960, AT2G44065, AT2G44120, AT2G44130, AT2G44140, AT2G44210, AT2G45023, AT2G45030, AT2G45620, AT2G45860, AT2G45870, AT2G46170, AT2G47530, AT2G47680, AT2G47790, AT2G47890, AT3G01190, AT3G01202, AT3G01311, AT3G01710, AT3G01870, AT3G02330,
AT3G02910, AT3G03280, AT3G03290, AT3G03890, AT3G04180, AT3G04181, AT3G04190, AT3G04250, AT3G04300, AT3G04330, AT3G04545, AT3G04640, AT3G04650, AT3G05130, AT3G05350, AT3G05390, AT3G05400, AT3G05510, AT3G05860, AT3G05932, AT3G05980, AT3G06320, AT3G06778, AT3G06780, AT3G07500,
AT3G07700, AT3G08020, AT3G08670, AT3G08762, AT3G08980, AT3G09470, AT3G09480, AT3G09490, AT3G09505, AT3G09570, AT3G09850, AT3G09860, AT3G09950, AT3G09960, AT3G10015, AT3G10180, AT3G10190, AT3G10290, AT3G10300, AT3G10510, AT3G10580, AT3G10770, AT3G10780, AT3G10815, AT3G10820,
AT3G11150, AT3G11165, AT3G11385, AT3G11395, AT3G11590, AT3G11600, AT3G12020, AT3G12180, AT3G12440, AT3G12502, AT3G12540, AT3G13010, AT3G13070, AT3G13403, AT3G13404, AT3G13433, AT3G13500, AT3G13610, AT3G13672, AT3G13845, AT3G13898, AT3G14250, AT3G14820, AT3G14855, AT3G15290,
AT3G15357, AT3G15534, AT3G15760, AT3G15770, AT3G15830, AT3G15909, AT3G15910, AT3G15960, AT3G16200, AT3G16432, AT3G16510, AT3G16560, AT3G16650, AT3G16840, AT3G16850, AT3G16895, AT3G16900, AT3G17900, AT3G18500, AT3G18815, AT3G19020, AT3G19530, AT3G19610, AT3G19615, AT3G19900,
AT3G20160, AT3G20200, AT3G20220, AT3G20870, AT3G21320, AT3G21338, AT3G21781, AT3G22160, AT3G22345, AT3G22910, AT3G23245, AT3G23750, AT3G24200, AT3G24517, AT3G25190, AT3G25260, AT3G25795, AT3G25805, AT3G26010, AT3G26460, AT3G26539, AT3G26580, AT3G26610, AT3G26612, AT3G26920,
AT3G27090, AT3G27110, AT3G27416, AT3G27420, AT3G27680, AT3G27860, AT3G28510, AT3G28590, AT3G29000, AT3G29010, AT3G29190, AT3G29195, AT3G41761, AT3G42148, AT3G42150, AT3G43220, AT3G43250, AT3G43750, AT3G44006, AT3G44090, AT3G44400, AT3G45220, AT3G45252, AT3G45470, AT3G45490,
AT3G45638, AT3G45680, AT3G45730, AT3G46050, AT3G46080, AT3G46210, AT3G46220, AT3G46260, AT3G46420, AT3G46630, AT3G46720, AT3G47020, AT3G47610, AT3G47836, AT3G48180, AT3G48209, AT3G48275, AT3G48450, AT3G48760, AT3G48860, AT3G49055, AT3G49220, AT3G49270, AT3G49307, AT3G49350,
AT3G49725, AT3G49950, AT3G49980, AT3G50280, AT3G50430, AT3G50650, AT3G50651, AT3G50665, AT3G50690, AT3G50695, AT3G50751, AT3G50910, AT3G50990, AT3G51090, AT3G51320, AT3G51325, AT3G51360, AT3G51390, AT3G51440, AT3G51980, AT3G51990, AT3G52240, AT3G52250, AT3G52260, AT3G52320,
AT3G52680, AT3G52920, AT3G53190, AT3G53840, AT3G53930, AT3G53940, AT3G54100, AT3G54390, AT3G54680, AT3G55665, AT3G55720, AT3G55890, AT3G56140, AT3G56250, AT3G56260, AT3G56270, AT3G56320, AT3G56350, AT3G56360, AT3G57540, AT3G57570, AT3G57700, AT3G57710, AT3G57720, AT3G57950,
AT3G58020, AT3G58130, AT3G58210, AT3G58250, AT3G58270, AT3G58440, AT3G58450, AT3G58820, AT3G58877, AT3G59120, AT3G59200, AT3G59270, AT3G59300, AT3G59765, AT3G59780, AT3G59910, AT3G60110, AT3G60450, AT3G60670, AT3G60910, AT3G60980, AT3G61035, AT3G61080, AT3G61715, AT3G61930,
AT3G62097, AT3G62590, AT3G62630, AT3G62640, AT3G62650, AT3G62730, AT3G62820, AT3G63070, AT3G63290, AT4G00090, AT4G00200, AT4G00530, AT4G00700, AT4G00893, AT4G00895, AT4G00975, AT4G01023, AT4G01130, AT4G01533, AT4G01535, AT4G01935, AT4G01985, AT4G02055, AT4G02190, AT4G02230,
AT4G03290, AT4G04690, AT4G04957, AT4G05240, AT4G05265, AT4G05270, AT4G05380, AT4G05540, AT4G08360, AT4G09100, AT4G09130, AT4G09300, AT4G09440, AT4G09750, AT4G09970, AT4G10080, AT4G10400, AT4G10470, AT4G10507, AT4G10955, AT4G11175, AT4G11355, AT4G11560, AT4G11570, AT4G11730,
AT4G11860, AT4G11910, AT4G12580, AT4G12680, AT4G12731, AT4G12735, AT4G12950, AT4G13110, AT4G13180, AT4G13500, AT4G13630, AT4G14100, AT4G14342, AT4G14345, AT4G14530, AT4G14620, AT4G14622, AT4G14840, AT4G15040, AT4G15080, AT4G15242, AT4G15610, AT4G15700, AT4G15755, AT4G15955,
AT4G16105, AT4G16146, AT4G16155, AT4G16220, AT4G16450, AT4G16720, AT4G16745, AT4G16830, AT4G17080, AT4G17100, AT4G17240, AT4G17245, AT4G17420, AT4G17580, AT4G17650, AT4G17700, AT4G17713, AT4G17790, AT4G17900, AT4G18180, AT4G18425, AT4G18501, AT4G18540, AT4G18670, AT4G18860,
AT4G18920, AT4G19130, AT4G19150, AT4G19220, AT4G19410, AT4G19520, AT4G19580, AT4G20100, AT4G20115, AT4G20210, AT4G20330, AT4G20340, AT4G20450, AT4G20800, AT4G20930, AT4G21580, AT4G21620, AT4G22240, AT4G22280, AT4G22592, AT4G22820, AT4G23040, AT4G23050, AT4G23103, AT4G23330,
AT4G23580, AT4G24350, AT4G24440, AT4G24530, AT4G25390, AT4G25680, AT4G25710, AT4G26095, AT4G26280, AT4G26288, AT4G26370, AT4G26375, AT4G26380, AT4G26490, AT4G26580, AT4G26582, AT4G26820, AT4G26830, AT4G27020, AT4G27340, AT4G27595, AT4G28030, AT4G28811, AT4G29310, AT4G29560,
AT4G29570, AT4G29580, AT4G29640, AT4G29650, AT4G29654, AT4G29960, AT4G29970, AT4G30030, AT4G30150, AT4G30240, AT4G30310, AT4G30490, AT4G30500, AT4G30670, AT4G30790, AT4G31240, AT4G31248, AT4G31320, AT4G31460, AT4G31520, AT4G31530, AT4G31960, AT4G31985, AT4G32340, AT4G32440,
AT4G32924, AT4G32930, AT4G33150, AT4G33160, AT4G33860, AT4G33980, AT4G34380, AT4G34930, AT4G34950, AT4G35025, AT4G35030, AT4G35589, AT4G35670, AT4G35680, AT4G35730, AT4G35820, AT4G36052, AT4G36268, AT4G36390, AT4G36530, AT4G36610, AT4G36648, AT4G36700, AT4G37409, AT4G37510,
AT4G37810, AT4G37860, AT4G38225, AT4G38250, AT4G39300, AT4G39670, AT4G39680, AT4G39795, AT4G39955, AT5G01215, AT5G01542, AT5G01732, AT5G01780, AT5G01880, AT5G01890, AT5G02502, AT5G02960, AT5G02970, AT5G03480, AT5G03490, AT5G03820, AT5G03830, AT5G03870, AT5G04030, AT5G04045,
AT5G04250, AT5G04386, AT5G04390, AT5G04680, AT5G04710, AT5G04760, AT5G05220, AT5G05250, AT5G05330, AT5G05450, AT5G05750, AT5G05790, AT5G05795, AT5G05910, AT5G06480, AT5G06750, AT5G06755, AT5G07600, AT5G07610, AT5G07740, AT5G07760, AT5G07820, AT5G08391, AT5G08720, AT5G09300,
AT5G09560, AT5G10650, AT5G10660, AT5G10946, AT5G11090, AT5G11140, AT5G11620, AT5G11660, AT5G11900, AT5G11980, AT5G12010, AT5G12270, AT5G12410, AT5G12420, AT5G13181, AT5G13610, AT5G13760, AT5G14495, AT5G14790, AT5G14850, AT5G14860, AT5G14890, AT5G14940, AT5G14990, AT5G15190,
AT5G15570, AT5G16010, AT5G16110, AT5G16120, AT5G16140, AT5G16360, AT5G16375, AT5G16920, AT5G16990, AT5G17233, AT5G17350, AT5G17380, AT5G17390, AT5G17700, AT5G18130, AT5G18910, AT5G18920, AT5G19860, AT5G19870, AT5G19930, AT5G20030, AT5G20160, AT5G20225, AT5G22340, AT5G22788,
AT5G22850, AT5G22860, AT5G23550, AT5G23710, AT5G23750, AT5G24000, AT5G24010, AT5G24355, AT5G24570, AT5G24600, AT5G24650, AT5G24810, AT5G24820, AT5G24879, AT5G24880, AT5G25420, AT5G25430, AT5G25600, AT5G26130, AT5G26622, AT5G27930, AT5G28210, AT5G28237, AT5G35450, AT5G35580,
AT5G35610, AT5G35690, AT5G35695, AT5G35830, AT5G36160, AT5G37000, AT5G37160, AT5G37220, AT5G37320, AT5G37840, AT5G37970, AT5G38314, AT5G38810, AT5G38850, AT5G38940, AT5G39480, AT5G39520, AT5G39940, AT5G40040, AT5G40460, AT5G40960, AT5G40970, AT5G41170, AT5G41190, AT5G41730,
AT5G41740, AT5G41810, AT5G42050, AT5G42510, AT5G42570, AT5G42905, AT5G42940, AT5G43180, AT5G43450, AT5G43560, AT5G43590, AT5G44375, AT5G44630, AT5G44710, AT5G44960, AT5G45200, AT5G45630, AT5G45790, AT5G45950, AT5G46060, AT5G46105, AT5G46490, AT5G46610, AT5G46640, AT5G46780,
AT5G47440, AT5G47590, AT5G47635, AT5G48130, AT5G48140, AT5G48190, AT5G48320, AT5G48540, AT5G49120, AT5G49280, AT5G49334, AT5G49350, AT5G49448, AT5G49600, AT5G49690, AT5G50130, AT5G50423, AT5G50890, AT5G50940, AT5G51260, AT5G51470, AT5G51500, AT5G51580, AT5G51795, AT5G52270,
AT5G52550, AT5G52552, AT5G52620, AT5G52660, AT5G52670, AT5G53340, AT5G53440, AT5G53920, AT5G54000, AT5G54040, AT5G54130, AT5G54820, AT5G54860, AT5G54865, AT5G54870, AT5G55210, AT5G55220, AT5G55840, AT5G55950, AT5G56975, AT5G57040, AT5G57510, AT5G57610, AT5G57730, AT5G57840,
AT5G59250, AT5G59390, AT5G59470, AT5G59790, AT5G60070, AT5G60350, AT5G60800, AT5G61890, AT5G62340, AT5G62370, AT5G62440, AT5G62460, AT5G62620, AT5G63490, AT5G64160, AT5G64850, AT5G65040, AT5G65166, AT5G65205, AT5G65207, AT5G65533, AT5G65535, AT5G65540, AT5G65860, AT5G65920,
AT5G65990, AT5G67200, AT5G67340, AT5G67385, AT5G67430, AT5G67488, AT5G67540, ATBETAFRUCT4, ATG2, ATG6, ATG8B, ATHSRP54A, ATL1F, ATL4H, ATMRK1, ATMYC1, ATOBGM, ATPMEPCRD, ATS1, ATS3, AtS40-3, ATSMC2, ATSPO11-1, ATSPS4F, ATTPPA,
AVA-P2, AZI1, BAG5, BAM1, BAP1, BAT5, BCA6, BCAT-2, BCB, BCS1, BEH1, BEH3, BES1, BETAG4, BG1, BG3, BGAL17, BGAL4, BGLU10, BGLU11, BGLU34, BGLU35, BGLU46, bHLH093, BHLH100,
BHLH101, bHLH121, BIN4, BIP3, BIR6, BLH3, BOR5, BPA1, BPEp, BPS1, BRCC36A, BRH1, BRL3, BT4, BTF3, BTI2, BTS, BUB3.1, bZIP1, bZIP68, CAD5, Cand7, CAT3, CAX3, CAX7,
CBF4, CBSX3, CCH, CCL, CDA1, CDEF1, CDF1, CDG1, CDKB2;1, CDKC;1, CDL1, CEL5, CEN2, CEP1, CGL1, CHI, ChiC, chr31, CHR38, CID13, CID7, CIPK13, CIPK15, CIPK17, CIPK19,
CIPK8, CKL13, CLE9, CLO4, CLPC1, CLPP5, CLPR4, CLPX, CML41, CNGC15, CNX2, CNX7, COAD, COBL1, COBL2, CORI3, CPFTSY, CPT, CPZ, CRCK2, CRK13, CRK36, CRK40, CSK, CSLB02,
CSLB03, CVL1, CYCD1;1, CYP702A3, CYP705A5, CYP706A3, CYP709B1, CYP710A1, CYP711A1, CYP714A1, CYP71A13, CYP71B19, CYP71B23, CYP71B3, CYP71B38, CYP71B9, CYP72A7, CYP76C2, CYP76C6, CYP78A9, CYP86C2, CYP89A2, CYP97A3, CYTC-1, D2HGDH,
DABB1, DBE1, DBR1, DEG3, DELTA-OAT, DELTA-VPE, DES-1-LIKE, DFB, DGK1, DJ1A, DML1, DOF2, DOGT1, DPE1, DREB2A, DRT112, DYT1, EDA12, EDA18, EDL3, EER4, EIR1, ELF5A-3, ELI3-1, EMB1030,
EMB1241, emb1379, emb1644, EMB1674, EMB1793, EMB2279, EMB2656, emb2742, EMB2758, ENODL1, EPR1, ERD1, ERF2, ERF71, ERO1, ERS2, Erv1, ESC, ESP4, EXO70C2, EXO70H3, EXPA16, EXPB2, FAB1B, FAD6,
FAD7, FADA, FBS3, FBW2, FDM1, FH8, FIS2, FKBP53, FKF1, FLA10, FLS5, FRA3, FRD3, FRU, ftsh3, FTSH8, FUR1, FUT13, G18F, G3Pp1, GAD5, GAE3, GAE5, GAMMA-VPE, GAMT1,
GASA5, GATA23, GATA5, GATL3, GAUT14, GBF2, GC2, GDU5, GGP3, GGPS2, GH3.9, GH9A3, GH9B14, GH9B15, GlcNAc1pUT1, GLN1.3, GLP5, GLR2.5, GLTP1, GLYI4, GLYI7, GME, GOA, GolS5, GOX1,
GP ALPHA 1, GPAT5, GPX2, GRF7, GRP14, GRP19, GSL1, GSO1, GSTU7, GT72B1, GTE2, GUN1, HA4, HA8, HAI1, HAK5, HAL3A, HAT3.1, HB2, HB40, HDG8, HEMB1, HEMD, HEXO2, HGO,
HIPP25, HIR2, HIS1-3, HK3, HMT2, HO4, HR4, HSFB4, Hsp89.1, HTB11, HTB2, HVA22G, HXK2, HYR1, IAA13, IAA30, IAA34, IAA9, IBH1, ICK1, IDD2, IDH-V, ILL5, ILL6, INO,
INT2, IQD1, IQD20, IRE1-1, ISA1, IVD, JASON, KAN3, KCS12, KCS7, KEU, KLCR1, KNAT6, KUP3, La1, LAC10, LAC5, LACS1, LAS1, LBD18, LBD22, LCR15, LCR30, LCR43, LCR54,
LCR58, LCR61, LCR75, LEA18, LFY, LHCB2.3, LIG6, LIP1, LOH2, LON3, LQY1, LRL1, LSH4, LTO1, LTP, LUG, MAP1B, MBD6, MCT2, MEB1, MEE13, MEE48, MEF1, MES8, MET18,
MFP2, MGD1, MGL, MGT3, MGT5, MIF3, MIOX1, MIOX2, MIR156d, MIR156h, MIR159b, MIR162a, MIR163, MIR164a, MIR169a, MIR390b, MIR395a, MIR395b, MIR400, MIR822, MIR824, MIR851, MKK3, ML5, MLP-300B,
MP, MPK19, MPK3, MSL2, MSL6, MSS1, MVD1, MYB117, MYB122, MYB16, MYB2, MYB31, MYB36, MYB45, MYB53, MYB79, MYB84, MYB85, NAC003, NAC010, NAC041, NAC042, NAC046, NAC048, NAC052,
NAC053, NAC058, NAC070, NAC074, NAC080, NAC084, NAC089, NAC090, NAC095, NAC100, NAC3, NAC6, NAD-ME2, NADP-ME1, NAS2, NAT8, NATA1, NCED9, NDA2, NDB2, NDT1, NET1A, NET2C, NF-YA2, NF-YB12,
NF-YB3, NF-YB6, NFD4, NHD1, NHL1, NHL25, NHX4, NHX6, NHX8, NIMIN1, NIP1;2, NIT4, NMNAT, NOA1, NOGC1, NOI, NOXY2, NPC4, NQR, NRP2, NRPB8B, NRT1.1, NRT1.8, NRT2:1, NSP3,
NSP5, NTL9, NUDT10, NUDX13, OBP4, OFP17, OFP4, ORA59, ORG1, ORG4, ORP3B, OVA1, OVA5, OWL1, p24beta2, PAB6, PAE2, PAH1, PAL1, PAO2, PAP1, PAP17, PAP2, PAP29, PAP6,
PAR1, PARVUS, PBS2, PCL1, PD1, PDCB4, PDE345, PDF2.1, PDLP1, PDLP8, PDS1, PE11, PEPC1, PEPR1, PERK14, PERK6, PEX10, PEX11E, PEX12, PFD5, PGAZAT, PGIP1, PHS1, PHS2, PHT1;3,
PHT1;6, PHT3;2, PHT4;6, PHV, PIMT1, PIN1, PIP3, PIPK11, PIRL3, PKDM7D, PKT3, PLAT2, PLL3, PMEI1, PMR5, PNG1, PnsB1, POR C, PP2-B1, PP2-B10, PPAN, PPOX, PPR336, PRA1.A3, PRK,
PRL, PRMT10, PROPEP5, PSAH-1, PSB29, PSF2, PSKR1, PSY, PUMP1, PUP1, PUT1, PUT2, PWD, PWP2, PYD1, PYL3, PYL7, PYRD, QWRF3, RABA1d, RABE1c, RABE1e, RAD23A, RALFL19, RANGAP1,
RAP2.6, RBE, RBL4, RBOHB, RBP1, RCAR1, RCI2A, RD19, RD2, RD21A, RDUF1, RECA3, RFC1, RFL1, RGF3, RGL1, RGP4, RHA1B, RHB1A, RHD6, RHS19, RK3, RKF3, RLK4, RLM1,
RLP20, RLP22, RLP30, RLP40, RLP50, RLP9, RNS1, RNS2, ROP1, ROPGEF10, ROPGEF7, ROPGEF9, RPB5E, RPL18, RPN10, RPN12b, RPS15AD, RR13, RSW10, RTFL10, RTFL12, RTFL13, RTFL22, RTFL5, RTFL6,
RUG2, RWA3, SAC9, SAE2, SAG21, SAL2, SAP10, SAP7, SARA1A, SAT32, SAUR19, SBP1, SBP2, SBP3, SCAMP4, SCL1, SCL5, SCO1, scpl29, SCPL34, scpl36, scpl44, scpl50, SCPL7, SCRL12,
SCRL23, SCRL24, SCRL25, SCRL27, SDG4, SDH2-1, SDP1, SDR4, SEC, SEC1B, SEN1, SEP4, SERAT2;1, SFH12, SGR2, SGS3, SHB1, SHH1, SHN1, SIGE, SK13, SK19, SK42, SK8, SKIP1,
SKIP5, SKP2A, SKP2B, sks10, sks18, SKS2, SmD3, SMT3, SNL6, SOL1, SOT12, SPHK1, SPPA, SPPL2, SPPL4, SPPL5, SPS1F, SR30, SRF6, SRG3, SS2, SSL2, SSL4, SSP5, STN1,
STN7, STO, STP14, STP4, STR18, STY46, SUB1, SULTR4;1, SUMO1, SUS3, SUVR2, SWEET2, SWEET3, SWEETIE, SWN, SYP21, SYP52, SYTD, TASIR-ARF, TBL8, TCH2, TCTP, TDT, TET14, THAS1,
THO7, TIFY10B, TIM17-1, TKPR2, TOPP9, TPPG, TPR7, TPS02, TPS10, TRFL4, TRH1, TRM12, TRM27, TSD2, TT1, TT16, TTL4, U3D, UAH, UBQ10, UBQ14, UCN, UGE2, UGE5, UGLYAH,
UGT73B4, UGT74D1, UGT74F2, UGT75B1, UGT76C1, UGT84A2, UGT85A7, UGT88A1, UKL3, UKL5, UMAMIT13, UMAMIT24, UMAMIT45, UMAMIT46, UNE1, UPS1, USP, UXS3, VAB1, VDD, VEL1, VEP1, VHA-E3, VIK, VIP1,
VIP4, VPS15, VPS2.3, VPS35C, VSP1, VSR7, VTE5, VTI1B, WAG1, WAK4, WAK5, WAVE2, WDL1, WIN2, WIT1, WNK1, WNK2, WOX10, WRKY75, XERO1, XIH, XRCC2, XRN4, XTH13, XTH19,
XTH24, XTR6, XYP1, YLS2, YSL2, YSL6, YSL7, ZAT6, ZFHD1, ZIFL1, ZIP11, ZIP3, ZKT, ZPR1, ZW9, ZYP1b
